FCRLB (Homo sapiens): relations recorded in MSigDB transcription factor motif sets

FCRLB has its expression controlled by MYOD1; REPIN1; UBP1.